# ONECUT1 (one cut homeobox 1)

Organism: Homo sapiens
Source: ChEA3 tissue library, other lower GI
Content: genes co-expressed with the factor in samples of this tissue

Co-expressed genes (299):
WASF1P1, AFP, RP11-256K9.1, GEMIN8P3, MAPK6P2, NXPH2, RP11-44N17.2, RP11-21G15.1, ANXA10, RFX6, RP11-304C16.3, HBE1, CNTN6, PGAM1P9, IQCJ, RP11-97F8.1, KCNH7, RP11-643A5.1, ST8SIA3, PRSS35, RP11-287J9.1, IFNB1, CDH12, AC016831.3, MEST,
AC016831.6, RYR2, KIRREL2, OR4F28P, RP4-777G9.1, RELN, TMEM207, RP11-449L13.2, NRG3, RP11-441M10.1, SETD6P1, PIEZO2, ONECUT2, SIM1, BTF3L4P4, RP11-420K14.2, ZFHX4, PTPRD, RBPJP5, MTRNR2L11, RP11-746P2.6, RPL7P21, SLITRK2, SULT1C3, TBL1Y,
CXorf65, CTNND2, MROH2B, RP11-139G7.1, ANOS1, VN2R10P, SV2B, RP11-278L15.3, AGKP1, RP11-777B9.5, NOL4, FLRT2, HNRNPA1P29, DCAF13P3, RP11-500M10.1, EIF5AP4, RP11-395N6.4, AC023449.2, NRK, SLC16A1P1, SLC31A1P1, HMGB1P47, RP11-87N24.1, SLIT2, ZNF521,
GNAT2, RPL18AP8, RP11-109N23.6, RP11-566K19.8, RP11-69M1.3, NAP1L1P2, RP11-15H20.2, SEPTIN7P5, RP11-8J23.1, RP11-501C14.7, SULT1E1, HNRNPCL4, RPL30P12, CDON, HMGB3P12, SOX11, RP11-707M1.1, GDF6, AC009414.1, PSMA6P1, HDAC1P1, RP11-713H12.2, RPL23AP44, MEIS2, RP11-31K23.1,
THSD7B, ISL1, PAX3, RP11-351O1.3, SLITRK1, RP11-115P21.1, RPL17P20, ZEB2, RPL31P20, RP11-21C4.4, SNRPGP12, GRID2, CTD-2265D6.2, RP1-62D2.4, PTF1A, GALNTL6, RP11-259F16.3, SEMA3D, CBX5, AC007394.3, PDE1A, MTND1P6, AC064850.4, SPMIP7, HNRNPA1P12,
RP11-185O21.1, RP11-757H14.2, CLDN18, TMEFF2, USP17L24, USP17L25, USP17L26, CTB-179I1.1, ARSDP1, PKHD1, PDZRN4, MAN1A2P1, RNGTTP1, RP11-107E21.1, TXLNGY, SRSF10P1, RP11-366I13.3, PEG10, NLGN4Y, LRRC74A, RP11-524C21.1, HMGA2, RP11-572P18.1, AC093166.4, ATP4B,
CNTNAP2, AGTR1, MRPL9P1, GPC6, MYO5BP2, KCNT2, USP9Y, DCX, ADCY8, PCDH9, ATP6V0E1P3, SPINK1, SH3GL3, TENM3, MSH6, CUX2, UTY, TRIM71, OPCML, KCTD16, AC110620.1, MPDZ, DACT1, EIF4A1P9, LRRN3,
IGF2BP1, DLK1, KANK4, FGB, RP11-415D17.1, C16orf82, MTRNR2L6, TRAJ58, ADGRB3, RP1-66H9.1, MESTP3, HSP90AB1, ASXL3, RP11-381E24.4, RP11-777B9.1, RP4-714D9.4, ITGB1BP2, RP11-548K23.11, RP11-490H24.5, LDHAL6EP, NPR3, PKIA, RP11-753E22.3, MAB21L1, GPC3,
SPTA1, RP11-572M11.2, NWD2, PROX1, RPL7, CCKAR, RP1-128O3.5, C7, COL4A5, RPL23AP33, TCEAL6, AMELX, RP11-404G16.2, CDY4P, MTCYBP2, U91328.2, HTR2C, CLDN6, ANKRD50, HNRNPC, SORCS1, COL9A1, DCLK2, DDI1, GRM8,
ADGRV1, IL1RAPL1, TMEM131L, INS, GPR85, RP11-648L3.1, GEMIN8P4, FRAS1, RPL17P19, OTX2, IPO5, DNAJC19P1, CCND2, AC004022.7, EBF2, ZNF676, ACTR3BP4, ADD3, RP11-466H18.1, CTRB2, PRKG1, N4BP2, UNC5D, SYCN, SLC39A12,
CFC1B, SSX13P, HNRNPA1, KB-288A10.17, CTRB1, FAM135B, COPG2, CLPS, CPA2, LDHAL6DP, AC018755.16, XRCC5, BNC1, F5, RP5-981L23.2, IRS4, PEG3, EML4, KDR, PBX3, RP11-399E6.2, GKN1, CHRM2, RP11-111A24.2, RP11-410C4.2,
STOX2, GAS2, RP11-15B17.2, DHX9, TRIM24, PLA2G1B, ZIK1, RP11-407P18.1, GJA6P, RPL35AP33, FMO6P, PDE11A, AC096664.2, FOXA1, GUCY1A1, CCDC68, RP3-366N23.4, LIPF, ZC3H11D, FTH1P26, TTC27, LRRC55, ROBO2, GLDC
